# Vascular Diseases

Organism: Homo sapiens
Source: Enrichr library DisGeNET
Set type: genes associated with a disease
Resource: https://www.disgenet.org

Genes (400):
ANXA2 CYP2C9 YWHAZ RFC1 LTA CORT F7 DDB2 CAD TRPM7 SAMHD1 FOXM1 FOLR2 ESR2 VKORC1 S100A8 SLC6A4 GLA TNFRSF1B EGFR AAAS CXCL8 TP73 AGTR1 NDNF
CBS SRF SIRT1 GGT1 IL17A TICAM2 DMD ELN STAT5B CD40 ATOX1 REN ICAM1 CPB2 ACSL1 TGFB1 VCAM1 TTR ANGPT2 APOE GNE F3 CTSB TIMP3 PCSK9
PROX1 TNF PLA2G6 ALB NOTCH1 FGG MRTFA EDNRA AKR1B1 TLR4 NF1 PDE4A S100A9 PHACTR1 TM7SF2 MTRR FSHMD1A ABCC6 MTHFR ACVRL1 ABCG2 BRCA1 SORL1 MIR21 BRCC3
PKN1 CXCL16 SOCS3 PLG KLF4 SGK1 PKD2 CX3CL1 SERPINE1 ROS1 MBL2 BHMT TNFRSF11B TXNIP PTGIR STAT5A PLA2G2A S100B FBN1 CBL PF4V1 HP GCG LMNA DDOST
CASP3 APOC3 ZNRD2 CRP HSP90AA1 MMP14 RGS1 VEGFA NOX1 PLA2G7 CTSL SPP1 IGF1 GCH1 RBP4 LOX ENTPD1 PGPEP1 CX3CR1 MMP13 HLA-DRB1 KDR MMP1 AGER CSF3
APOH SOCS2 FLVCR1 CST3 EDN2 IFI27 SOD2 DECR1 TRIM63 FBXO32 PLA2G1B CFH REST S100A1 BACE1 ALDH2 JUND STAT1 CBLL2 IRF8 SOAT1 TMED7-TICAM2 TGFA BTC ABO
F2 CXCL6 NOS3 SOST NR4A3 LOC102724560 MMP9 HSPA1A TAS2R10 LIPG EPO LDLR PSEN1 MAP2K5 SYNPO2 SERPINA3 ESR1 KCNA3 LIPC SMAD4 ADM TGFBR1 HLA-E CCL2 PRRT2
CD14 TNC FGF2 BMPR2 RENBP GABPA NOX4 IL4 MUL1 PTGS2 CCR2 SAI1 FOS ABCC4 AAA1 GNB3 CCN1 RARRES2 PECAM1 ACE2 IL6ST AREG MAOB MT-CO2 THBD
ANGPT1 IRF3 AHSG CISH ABCA1 CETP CTHRC1 THBS1 DCP1B FLNA MYH14 HPSE RHO IL33 NOG CDKN2A ITGB2 IL13 FNDC3A MYOCD GLMN MIR145 IDUA MIR221 NOTCH3
APOA5 AOC2 NAMPT PLB1 PSMD9 BMP4 MAOA MMP8 ACTA2 KLF15 CYP4F2 PTX3 OLR1 PDYN CUL9 FGB VPS51 ANTXR1 EDN1 TGFBR2 ST2 MYLK MIR143 MTOR MAPK7
JUN IL6 CYBB LRPPRC FOSB FOSL2 HDAC7 LEP NOS2 MARS1 FBLN5 CCR3 CIB1 COL4A1 SMAD2 CYP1A1 CCL18 IGFBP5 OSM APOB CDKN2B-AS1 IL1A ENG CCN3 KLF2
PPIA LTB4R PON1 ISYNA1 PRH1 JUNB POU2F3 IFNG TRAF3IP2 KLF5 APOA1 ECM1 MYL9 TP53 IL1B CDKN1B FLVCR2 MOK MRTFB NFE2L2 ATXN1 CXCR4 RHOA PRKN CAV1
ABCG1 TIMP1 NFKB1 ACE AHR MSRA CFP GLO1 AGGF1 KALRN EGR1 STING1 HMOX1 PPARG CTH SMAD3 DNASE1 PTEN RALBP1 DYM CD40LG TMED7 SETD2 F5 S1PR2
RBX1 HIF1A NPPB MGP MTR VWF MIR222 SLC12A3 NOTCH2 VCAN SELP LPA GBP1 CLU ADM2 SS18L1 S1PR1 TRIB2 GPI MIR663A PRH2 SELE NEXN ADIPOQ NR4A1
HSPA6 CXCL12 FSTL1 RETN NOXA1 ITGB3 PTK2B LPL FHL2 TLR9 SIRT1-AS NTF3 BGN TXN FURIN MMRN1 APP DCTN6 FLI1 VHL MMD NR1H3 P2RY12 S100A4 VTN
FABP4 HNF1A SORT1 FGA GZMB TNFRSF1A AGT NR3C2 AOC3 ADGRB1 RNF213 DNM2 SGCB ATP6AP2 HGF CAT PDE4D HSPA4 SLPI EEF1A2 KRT8 SLC19A1 MPO KEAP1 ARHGAP24
